# TLE3

Organism: Homo sapiens
Source: miEAA, NPInter mature

microRNAs (74):
- hsa-miR-10a-3p
- hsa-miR-10b-3p
- hsa-miR-1249-3p
- hsa-miR-125a-3p
- hsa-miR-125b-5p
- hsa-miR-1271-3p
- hsa-miR-129-5p
- hsa-miR-130b-3p
- hsa-miR-135b-5p
- hsa-miR-138-2-3p
- hsa-miR-141-3p
- hsa-miR-143-3p
- hsa-miR-144-3p
- hsa-miR-149-3p
- hsa-miR-154-3p
- hsa-miR-155-3p
- hsa-miR-16-1-3p
- hsa-miR-17-3p
- hsa-miR-185-3p
- hsa-miR-20b-3p
- hsa-miR-211-3p
- hsa-miR-212-5p
- hsa-miR-218-1-3p
- hsa-miR-219a-5p
- hsa-miR-221-3p
- hsa-miR-222-3p
- hsa-miR-223-3p
- hsa-miR-3130-3p
- hsa-miR-3139
- hsa-miR-3148
- hsa-miR-3155a
- hsa-miR-3175
- hsa-miR-324-3p
- hsa-miR-339-3p
- hsa-miR-339-5p
- hsa-miR-378a-5p
- hsa-miR-378b
- hsa-miR-378c
- hsa-miR-378d
- hsa-miR-378e
- hsa-miR-378f
- hsa-miR-378h
- hsa-miR-378i
- hsa-miR-379-3p
- hsa-miR-381-3p
- hsa-miR-422a
- hsa-miR-423-3p
- hsa-miR-425-5p
- hsa-miR-4279
- hsa-miR-4282
- hsa-miR-4306
- hsa-miR-4319
- hsa-miR-448
- hsa-miR-449b-3p
- hsa-miR-4644
- hsa-miR-493-5p
- hsa-miR-499a-3p
- hsa-miR-505-3p
- hsa-miR-520f-3p
- hsa-miR-532-3p
- hsa-miR-539-3p
- hsa-miR-544b
- hsa-miR-545-3p
- hsa-miR-548c-3p
- hsa-miR-568
- hsa-miR-582-3p
- hsa-miR-596
- hsa-miR-615-3p
- hsa-miR-620
- hsa-miR-760
- hsa-miR-9-5p
- hsa-miR-93-3p
- hsa-miR-944
- hsa-miR-96-5p
